Set: Osteoclast signaling
Species: Homo sapiens
Database: Harmonizome dataset WikiPathways Pathways 2024
Link: https://www.wikipathways.org/pathways/WP12.html
Set type: pathway
Association: protein-pathway associations from curated pathways
Measurement: association by literature curation

Genes (16):
- TNFRSF11A (TNF receptor superfamily member 11a)
- TNFRSF11B (TNF receptor superfamily member 11b)
- TRPV5 (transient receptor potential cation channel subfamily V member 5)
- SPP1 (secreted phosphoprotein 1)
- GPR68 (G protein-coupled receptor 68)
- IFNAR1 (interferon alpha and beta receptor subunit 1)
- CTSK (cathepsin K)
- SLC9A1 (solute carrier family 9 member A1)
- PDGFB (platelet derived growth factor subunit B)
- MAPK8 (mitogen-activated protein kinase 8)
- AIMP2 (aminoacyl tRNA synthetase complex interacting multifunctional protein 2)
- IFNB1 (interferon beta 1)
- ITGB3 (integrin subunit beta 3)
- ATP6V1G1 (ATPase H+ transporting V1 subunit G1)
- ACP5 (acid phosphatase 5, tartrate resistant)
- TNFSF11 (TNF superfamily member 11)
